Gene set: cardiomyopathy, dilated; dcm - dilated cardiomyopathy
Species: Homo sapiens
Database: Harmonizome dataset GAD Gene-Disease Associations
Description: disease cluster belonging to disease group cardiovascular (Genetic Association Database)
Set type: disease
Association: gene-disease associations curated from genetic association studies
Measurement: genetic association by data aggregation from genome-wide association and other genetic association studies

Genes (40):
ABCC9 ACE ACTC1 ACTN2 ADIPOQ ADRB1 ADRB2 APOE CSRP3 CTF1 CTLA4 DES EMD HFE HLA-DQA1 HLA-DQB1 HLA-DRB1 HSPB7 LDB3 LMNA MIR146A MIR196A2 MIR499A MMP1 MMP3
MMP9 MYBPC3 MYH6 MYH7 PLN SCN5A SGCD TAFAZZIN TCAP TNF TNNC1 TNNI3 TNNT2 TPM1 VCL
